SQ1
Homo sapiens, Harmonizome dataset CCLE Cell Line Gene Mutation Profiles

A immortal human cell line cell that has the characteristics: Human cell line derived from lung squamous cell carcinoma. Many granules are found in cytoplasma. HLA-A 11/24. TKG0301 (Deposited from Tohoku Univ.). (Cell Line Ontology, CLO_0050049)

Set type: cell line
Association: gene-cell line associations by mutation of gene in cell line
Measurement: gene mutation by hybrid capture sequencing

Genes (106):
- ADGRG4 (adhesion G protein-coupled receptor G4)
- ARHGEF12 (Rho guanine nucleotide exchange factor 12)
- BCR (BCR activator of RhoGEF and GTPase)
- BRD4 (bromodomain containing 4)
- CACNB2 (calcium voltage-gated channel auxiliary subunit beta 2)
- CARD10 (caspase recruitment domain family member 10)
- CDC5L (cell division cycle 5 like)
- CDH1 (cadherin 1)
- CDK18 (cyclin dependent kinase 18)
- CEP43 (centrosomal protein 43)
- CHRNA5 (cholinergic receptor nicotinic alpha 5 subunit)
- CLTCL1 (clathrin heavy chain like 1)
- COL1A1 (collagen type I alpha 1 chain)
- CSMD3 (CUB and Sushi multiple domains 3)
- CUBN (cubilin)
- CXCL12 (C-X-C motif chemokine ligand 12)
- DCLK3 (doublecortin like kinase 3)
- DFFA (DNA fragmentation factor subunit alpha)
- DNAH8 (dynein axonemal heavy chain 8)
- DRD2 (dopamine receptor D2)
- EEF1D (eukaryotic translation elongation factor 1 delta)
- EPHA6 (EPH receptor A6)
- EPHB6 (EPH receptor B6)
- ERG (ETS transcription factor ERG)
- ESR1 (estrogen receptor 1)
- FCRL4 (Fc receptor like 4)
- FGFR3 (fibroblast growth factor receptor 3)
- FLI1 (Fli-1 proto-oncogene, ETS transcription factor)
- FN1 (fibronectin 1)
- FOXP1 (forkhead box P1)
- GCK (glucokinase)
- GPC3 (glypican 3)
- GRIA3 (glutamate ionotropic receptor AMPA type subunit 3)
- GUCY2C (guanylate cyclase 2C)
- HERC2 (HECT and RLD domain containing E3 ubiquitin protein ligase 2)
- HIPK1 (homeodomain interacting protein kinase 1)
- HNF1A (HNF1 homeobox A)
- IGF1R (insulin like growth factor 1 receptor)
- IL1A (interleukin 1 alpha)
- IL6ST (interleukin 6 cytokine family signal transducer)
- ILK (integrin linked kinase)
- INHBA (inhibin subunit beta A)
- IRS1 (insulin receptor substrate 1)
- ISG15 (ISG15 ubiquitin like modifier)
- ITPR2 (inositol 1,4,5-trisphosphate receptor type 2)
- JAK1 (Janus kinase 1)
- JARID2 (jumonji and AT-rich interaction domain containing 2)
- KLK7 (kallikrein related peptidase 7)
- KMT2A (lysine methyltransferase 2A)
- KSR2 (kinase suppressor of ras 2)
- LATS2 (large tumor suppressor kinase 2)
- LGR5 (leucine rich repeat containing G protein-coupled receptor 5)
- LRP1B (LDL receptor related protein 1B)
- LRRK2 (leucine rich repeat kinase 2)
- MAF (MAF bZIP transcription factor)
- MAML3 (mastermind like transcriptional coactivator 3)
- MAP3K1 (mitogen-activated protein kinase kinase kinase 1)
- MAP3K14 (mitogen-activated protein kinase kinase kinase 14)
- MAP3K8 (mitogen-activated protein kinase kinase kinase 8)
- MAPKAPK3 (MAPK activated protein kinase 3)
- MAST4 (microtubule associated serine/threonine kinase family member 4)
- MGA (MAX dimerization protein MGA)
- MLLT3 (MLLT3 super elongation complex subunit)
- MSH3 (mutS homolog 3)
- MYH9 (myosin heavy chain 9)
- MYLK (myosin light chain kinase)
- MYO3A (myosin IIIA)
- NCAM1 (neural cell adhesion molecule 1)
- NCOA1 (nuclear receptor coactivator 1)
- NF1 (neurofibromin 1)
- NPAT (nuclear protein, coactivator of histone transcription)
- NPR1 (natriuretic peptide receptor 1)
- NR1H2 (nuclear receptor subfamily 1 group H member 2)
- NTRK2 (neurotrophic receptor tyrosine kinase 2)
- NUAK1 (NUAK family kinase 1)
- P2RX7 (purinergic receptor P2X 7)
- PARP1 (poly(ADP-ribose) polymerase 1)
- PAX3 (paired box 3)
- PDE4DIP (phosphodiesterase 4D interacting protein)
- PDK1 (pyruvate dehydrogenase kinase 1)
- PHOX2B (paired like homeobox 2B)
- PI4K2A (phosphatidylinositol 4-kinase type 2 alpha)
- PIK3C3 (phosphatidylinositol 3-kinase catalytic subunit type 3)
- PIK3R1 (phosphoinositide-3-kinase regulatory subunit 1)
- PMS1 (PMS1 homolog 1, mismatch repair system component)
- PRKCZ (protein kinase C zeta)
- PRKDC (protein kinase, DNA-activated, catalytic subunit)
- RECQL4 (RecQ like helicase 4)
- RFC4 (replication factor C subunit 4)
- RPS6KL1 (ribosomal protein S6 kinase like 1)
- SERPINB4 (serpin family B member 4)
- SGK3 (serum/glucocorticoid regulated kinase family member 3)
- SLC29A1 (solute carrier family 29 member 1 (Augustine blood group))
- SMC2 (structural maintenance of chromosomes 2)
- SRPK2 (SRSF protein kinase 2)
- STK25 (serine/threonine kinase 25)
- STK31 (serine/threonine kinase 31)
- STRADA (STE20 related adaptor alpha)
- TAF15 (TATA-box binding protein associated factor 15)
- TGFB2 (transforming growth factor beta 2)
- TRIM33 (tripartite motif containing 33)
- TRIM67 (tripartite motif containing 67)
- TRRAP (transformation/transcription domain associated protein)
- TTN (titin)
- VEGFC (vascular endothelial growth factor C)
- ZNF608 (zinc finger protein 608)
